16597596-TableS1-2
Homo sapiens, Enrichr library GeneSigDB

Study: PMID:16597596
Set type: gene signatures transcribed from tables of published papers
Resource: https://pubmed.ncbi.nlm.nih.gov/22110038/

Genes (48):
- TOMM7 (translocase of outer mitochondrial membrane 7)
- PLS3 (plastin 3)
- COLGALT2 (collagen beta(1-O)galactosyltransferase 2)
- MYL4 (myosin light chain 4)
- OPTN (optineurin)
- TMCC2 (transmembrane and coiled-coil domain family 2)
- LGALS1 (galectin 1)
- UCHL1 (ubiquitin C-terminal hydrolase L1)
- XK (X-linked Kx blood group antigen, Kell and VPS13A binding protein)
- GCLC (glutamate-cysteine ligase catalytic subunit)
- TRIM58 (tripartite motif containing 58)
- DIRAS3 (DIRAS family GTPase 3)
- MAMLD1 (mastermind like domain containing 1)
- ISCA1P1 (iron-sulfur cluster assembly 1 pseudogene 1)
- CLIC2 (CLIC family member 2)
- RHCE (Rh blood group CcEe antigens)
- HDGF (heparin binding growth factor)
- TAL1 (TAL bHLH transcription factor 1, erythroid differentiation factor)
- DMTN (dematin actin binding protein)
- PBX1 (PBX homeobox 1)
- MAPK8IP1 (mitogen-activated protein kinase 8 interacting protein 1)
- ACKR1 (atypical chemokine receptor 1 (Duffy blood group))
- ANK3 (ankyrin 3)
- PTPRC (protein tyrosine phosphatase receptor type C)
- CDC42BPA (CDC42 binding protein kinase alpha)
- ABCG2 (ATP binding cassette subfamily G member 2 (JR blood group))
- STK17A (serine/threonine kinase 17a)
- SLC2A1 (solute carrier family 2 member 1)
- COX7A2L (cytochrome c oxidase subunit 7A2 like)
- RP11-499P20.2
- ATP1B2 (ATPase Na+/K+ transporting subunit beta 2)
- TSPAN5 (tetraspanin 5)
- PLOD2 (procollagen-lysine,2-oxoglutarate 5-dioxygenase 2)
- SPTB (spectrin beta, erythrocytic)
- PFDN4 (prefoldin subunit 4)
- STX4 (syntaxin 4)
- EPOR (erythropoietin receptor)
- SLC4A1 (solute carrier family 4 member 1 (Diego blood group))
- PROS2P (protein S (beta) pseudogene)
- EMP3 (epithelial membrane protein 3 (MAM blood group))
- COL1A2 (collagen type I alpha 2 chain)
- SELENBP1 (selenium binding protein 1)
- SNORA41 (small nucleolar RNA, H/ACA box 41)
- RHD (Rh blood group D antigen)
- TMSB15A (thymosin beta 15A)
- CORO1A (coronin 1A)
- PFN2 (profilin 2)
- ST7 (suppression of tumorigenicity 7)
